Organism: Homo sapiens
Source: Enrichr library DisGeNET
Set type: genes associated with a disease
Resource: https://www.disgenet.org

Genes (53):
AAVS1, ACTB, AGRP, AK3, ARTN, CCR2, CCR5, CLTC, COX8A, CXCR4, DPP4, F10, F2, F3, F7, F8, F9, FOXP3, GH1, GPT, HAP1, HNF4A, HPSE2, IFNA2, IFNL3,
KRT7, LAP, LTF, NFYA, NHS, NT5C2, PC, POLR1H, POTEF, PRH1, PRH2, PRNP, PROCR, RENBP, SCLY, SEMA6A, SERPINA5, SLC3A2, SLC4A1, ST14, TAL1, TFPI, THBD, TNF, TNFRSF11B,
UBL5, VIPR1, VWF

Gene list: Hemophilia, NOS
